Organism: Homo sapiens
Source: Harmonizome dataset HMDB Metabolites of Enzymes
Set type: metabolite
Association: protein-metabolite associations by manual literature curation
Measurement: association by literature curation

Genes (42):
- PLA2G4B (phospholipase A2 group IVB)
- PLSCR4 (phospholipid scramblase 4)
- PISD (phosphatidylserine decarboxylase)
- PEBP4 (phosphatidylethanolamine binding protein 4)
- PLA2G5 (phospholipase A2 group V)
- ATP9A (ATPase phospholipid transporting 9A)
- PLSCR2 (phospholipid scramblase 2)
- ATP8B1 (ATPase phospholipid transporting 8B1)
- PLA2G10 (phospholipase A2 group X)
- PEMT (phosphatidylethanolamine N-methyltransferase)
- PLSCR5 (phospholipid scramblase family member 5)
- PLA2G2E (phospholipase A2 group IIE)
- PLD3 (phospholipase D family member 3)
- PLSCR3 (phospholipid scramblase 3)
- ATP8B4 (ATPase phospholipid transporting 8B4 (putative))
- NAPEPLD (N-acyl phosphatidylethanolamine phospholipase D)
- ATP11B (ATPase phospholipid transporting 11B (putative))
- PEBP1 (phosphatidylethanolamine binding protein 1)
- ATP10D (ATPase phospholipid transporting 10D (putative))
- ATP10B (ATPase phospholipid transporting 10B (putative))
- PLD4 (phospholipase D family member 4)
- ATP8B2 (ATPase phospholipid transporting 8B2)
- PLSCR1 (phospholipid scramblase 1)
- PLTP (phospholipid transfer protein)
- ATP11A (ATPase phospholipid transporting 11A)
- PLA2G1B (phospholipase A2 group IB)
- PLA2G4A (phospholipase A2 group IVA)
- PLA2G6 (phospholipase A2 group VI)
- ABHD4 (abhydrolase domain containing 4, N-acyl phospholipase B)
- ATP11C (ATPase phospholipid transporting 11C (ATP11C blood group))
- CEPT1 (choline/ethanolamine phosphotransferase 1)
- ATP10A (ATPase phospholipid transporting 10A (putative))
- SELENOI (selenoprotein I)
- PLA2G12B (phospholipase A2 group XIIB)
- PLA2G2F (phospholipase A2 group IIF)
- PLD1 (phospholipase D1)
- ATP8A2 (ATPase phospholipid transporting 8A2)
- ATP8B3 (ATPase phospholipid transporting 8B3)
- PLA2G2D (phospholipase A2 group IID)
- PLA2G3 (phospholipase A2 group III)
- PLD2 (phospholipase D2)
- ATP8A1 (ATPase phospholipid transporting 8A1)

Gene set: PE(22:4(7Z,10Z,13Z,16Z)/18:4(6Z,9Z,12Z,15Z))
Link: http://www.hmdb.ca/metabolites/HMDB09591
